DGIdb Drug Targets 2026
Organism: Homo sapiens
Source: Harmonizome
Sets of proteins targeted by drugs by data aggregation

ANGPT2 (MEDI-3617)
CHRM5, CHRM4, CHRM1, CHRM2, CHRM3 (METHIXENE)
MAPK1, HPGD, TP53, CYP3A4 (MUNDULONE)
LPO, APP (T-817 MALEATE)
PREP (ARI-3531)
ANPEP, ABCC2 (CEFADROXIL ANHYDROUS)
NQO1, ALOX15 (VATIQUINONE)
NR3C2, PGR, AR (PF-03882845)
AR (PERBROMOBENZENE)
GPR55 (MSMB (91-114))
APEX1, NFE2L2 (METHANESULFONIC ACID METHYL ESTER)
PROC (3K3A-ACTIVATED PROTEIN C)
APEX1 (ACRIFLAVINE HYDROCHLORIDE)
BAZ2B (PEFLOXACIN MESYLATE)
CYP3A4 (ROBUSTONE)
ADRB1, ADRB2 (7-METHYLCYANOPINDOLOL)
ASGR1, ANGPTL3 (VUPANORSEN)
ADRB1, ADRB2 (LK 204-545)
BACE1 (PF-06684511)
CASP6, USP1, HPGD, NFE2L2, CYP3A4, AR (PAPAVERINE HYDROCHLORIDE)
RPS6KA1, ALK, INSR, IGF1R (GSK-1838705A)
NMBR, BRS3, GRPR (BANTAG-1)
FGFR3 (SSR128129E)
APOBEC3F, APOBEC3G, IDH1 (CHEMBL:CHEMBL1451921)
RAF1, BRAF (SB590885)
ADRB1, ADRB2 (PROTOKYLOL HYDROCHLORIDE)
DRD2 (THIETHYLPERAZINE MALATE)
C5AR1 (NDT9520492)
ACE (PERINDOPRIL ERBUMINE)
BTK, EGFR (ABIVERTINIB MALEATE)
